GO term: regulation of cell cycle G2/M phase transition
Species: Sus scrofa
Database: Gene Ontology annotations
Description: Any signaling pathway that modulates the activity of a cell cycle cyclin-dependent protein kinase to modulate the switch from G2 phase to M phase of the cell cycle.
Identifier: GO:1902749
Parent terms: is a regulation of cell cycle phase transition
Regulates: regulates cell cycle G2/M phase transition
Child terms with annotated genes: regulation of G2/M transition of mitotic cell cycle (69); regulation of G2/MI transition of meiotic cell cycle (5); negative regulation of cell cycle G2/M phase transition (54); positive regulation of cell cycle G2/M phase transition (18)
Aspect: biological process
Evidence codes: IBA biological aspect of ancestor; IEA electronic annotation

Genes annotated directly (5):
- CCNQ (cyclin Q): involved in, IEA
- CDK10 (cyclin dependent kinase 10): involved in, IBA
- NEK10 (NIMA related kinase 10): involved in, IBA
- PAXIP1 (PAX interacting protein 1): involved in, IEA
- USP50 (ubiquitin specific peptidase 50): involved in, IEA

Further genes annotated to more specific terms (74):
ABRAXAS1 ATAD5 ATF5 ATM ATR AURKB AVEN BABAM1 BABAM2 BLM BRCA1 BRCC3 BRSK1 CCND1 CDC25A CDC25B CDC25C CDC7 CDK1 CDK4 CDKN1A CENPF CHEK1 CHFR CLSPN
DBF4B DONSON DTL DYRK3 ETAA1 FBXO5 FOXN3 FZR1 GPR132 GTPBP4 HEXIM2 HUS1 IER3 INTS3 KIF14 MARK3 MBTPS1 MIIP MRE11 MRNIP NABP1 NABP2 NAE1 NBN NOP53
NPM1 PABIR1 PDIK1L PKMYT1 PLK1 RAB11A RAD21 RAD51C RINT1 RRM1 STK35 STOX1 TAOK1 TAOK2 TAOK3 TICRR TOPBP1 TRIM39 UIMC1 VPS4A VPS4B WEE1 ZFYVE19 ZNF830
